Set: hypoplastic heart
Species: Homo sapiens
Database: Harmonizome dataset HPO Gene-Disease Associations
Link: http://compbio.charite.de/hpoweb/showterm?id=HP:0001961
Set type: phenotype
Association: gene-phenotype associations by mapping disease genes to disease phenotypes
Measurement: association by data aggregation

Genes (16):
TBX5 CHRNA1 NR2F2 NKX2-5 TBX1 DTNA FOXF1 GJA1 WT1 CCDC22 GATA4 CHRNG WASHC5 MKKS NSDHL CHRND
